# TEAD4 (TEA domain transcription factor 4)

Organism: Homo sapiens
Source: ChEA3 tissue library, breast
Content: genes co-expressed with the factor in samples of this tissue

Co-expressed genes (300):
POLD2, MRPL12, FOXM1, FASTKD4, TK1, SSRP1, CCDC86, PLK1, DNAAF5, EIF5A, MRPL37, MTFP1, MYBL2, TMEM177, CDCA5, CDC20, IFRD2, CDC25A, SACK1D, RAD54L, TOMM40, FARSA, AHCY, MRPS2, LMNB2,
NPM3, DCPS, SPINDOC, PRPF19, ALYREF, MRPL4, PHB2, TUBG1, UCK2, NTHL1, NOC2L, ERI3, SAC3D1, AURKB, PUSL1, KIFC1, BCL2L12, SLC39A1, EXOSC5, NT5C3B, ZNF593, ADISSP, TRAP1, FKBPL, CHCHD2,
PRADC1, STIP1, C1QBP, RNF26, ERAL1, CKS1B, PPIH, NCAPD3, MTX1, VARS1, SNRPB, ZWINT, AIMP2, DPH2, PES1, CDCA3, MRM1, RP3-461F17.3, YDJC, POC1A, MRPL24, FANCG, EIF6, E2F1, SNRPA,
PPP5C, PKMYT1, RUVBL2, DHRS13, RFC4, HNRNPM, SPAG5, CCNB2, KIF2C, ATAD3A, TTLL12, RPSA, CDCA8, PTBP1, RAC3, GAR1, SUV39H1, CDC45, TROAP, HDGF, CCNF, RRS1, SDF2L1, CYC1, CCT3,
HASPIN, CCT7, MDH2, ARMC6, ECSIT, INCENP, WDR46, TIMM23, KNSTRN, XRCC6, UBE2M, ENTR1, AAR2, POLD1, HDHD5, MRPS24, DTYMK, RAB35, DDX28, DNAJC11, PFN1, PRELID1, HSPBP1, HSD17B10, RAB5C,
TWNK, DOHH, RCC1, LSM2, UBE2C, STRA13, CENPO, HAX1, BYSL, HIRA, NUDT8, MRPS18A, NCAPH, PHF5A, SCAMP3, PYCR1, FEN1, GAPDH, PCNA, IDH3B, HMBS, TRAIP, PRMT5, UBQLN4, MRPS26,
TUFM, ATP5F1B, FAM174C, POLDIP2, CTPS1, ASF1B, PFDN6, YKT6, BANF1, C11orf98, CENPA, SNRPC, DNPH1, EIF3I, WDR5, ESPL1, MCM2, EIF3B, TFDP1, USP5, TOMM34, WDR18, MCM3, PAFAH1B3, PIMREG,
TCF19, SNRNP40, PRCC, KIF4A, NAA10, IMPDH1, TYMS, UHRF1, PARL, KTI12, NDUFB11, ZC3HC1, CHCHD6, BUB1B, MRM3, PSMC3, TPX2, INTS5, SSNA1, PDCD2L, AIP, TUBA1B, NAXE, KIF20A, MRPS34,
OIP5, TUBGCP3, MCAT, COQ9, UTP4, RRM2, MRPL28, NOP16, SNAPC2, POP7, SMARCB1, UNG, MAD2L2, DDX49, CCDC124, SRP68, PDXP, GEMIN4, IRAK1, PUF60, HNRNPL, YIF1A, CCT8, MRPL16, RNASEH2A,
ALG3, DTL, CHAF1A, PPP1CA, DCTPP1, DSCC1, GCAT, TMEM109, RPS6KA4, BABAM1, REXO4, SDHB, ALKBH2, NOP2, RAVER1, MAGOH, MYPOP, NT5DC2, PVR, TMEM147, CCDC51, STK32C, SAE1, MRPL15, CTU2,
LRRC42, FH, IMMT, RCC1L, PPM1G, PFDN2, DLAT, SNAP47, NDC1, DCUN1D5, AATF, PSRC1, TTI1, CDK1, NOB1, CD320, CLPB, SAPCD2, KIF18B, COX10, ZNF511, STRAP, SLC35A4, NACC1, CHCHD4,
FAM241B, ZMYND19, GOT2, MCM7, PSMG3, GLRX2, SLX9, GPRIN1, RANBP1, PSMB7, AAMP, SURF2, EMC6, MRPL34, PRDX4, ITPA, NCAPD2, LMNB1, NELFB, DDX56, MED27, MCM4, GART, PSMD2, YBX1
